# SKIL (SKI like proto-oncogene)

Organism: Homo sapiens
Source: ChEA3 tissue library, all tissues
Content: genes co-expressed with the factor in samples of this tissue

Co-expressed genes (300):
TLK1, BAG4, ANP32E, TERF1, CRIPTO, LSM12, NR6A1, CRIPTO3, L1TD1, EIF4E, EIF2S3, TMEM33, RAP2C, TMTC3, PPP1CB, VSIG10, CXADR, SLC39A10, DNAJA2, ZNF121, HNRNPH1, PAFAH1B2, NANOG, NAA15, DCP2,
ENAH, POLR3G, USP44, C6orf62, BCAT1, AK4, ARF6, IDH1, TRIM59, TMEM41B, RP11-240B13.2, CSNK1A1, ZFP42, PTBP2, FAM117B, DNMT3A, AEBP2, PARD6B, HELLS, SRSF6, TBL1XR1, RRP15, UGP2, MIER1, SNRPN,
STRN3, PRDX3, ANKRD18CP, DCUN1D1, CCNC, SAR1A, TSPYL1, ZIC2, CAPZA1, C18orf54, B3GNT7, G3BP1, MSH2, ZNF732, NANOGP8, PSMB5, AASS, BZW1, PHACTR2, SINHCAF, PSAT1, THUMPD1, UBE2G1, PSMA3, SET,
SRP9, MAK16, DPPA4, ZNF286A, DCAF13, CNOT9, PSMD11, PHC1, CHP1, MORF4L1, INO80D, MRPL42, MAPK1IP1L, DCUN1D4, TRA2A, PPP3CA, SUMO1, NPM1, OCLN, LRAT, BARD1, NAE1, ARID2, GTF2E1, ANKRD40,
ABHD12B, SLX4IP, SLC30A7, EIF4EP2, ETNK1, BNIP3P17, KPNA2, RP11-478C6.5, CNMD, TMX1, NUDT15, GAN, LDHB, RO60, AGO1, CACUL1, RP11-277E18.2, SRSF3, SERINC5, BEND3, LCLAT1, TMEM167A, TOR1AIP2, ZNF165, THRAP3,
SRSF10, MAPK6, SUGT1, PCNP, ANKRD10, TMEM209, UBE4A, OSTC, CSTF1, ELOVL6, BROX, PAK1IP1, CD24, XRCC5, NLGN4X, ZNF814, ZNF93, MRPL39, CARMIL1, SLC16A1, SALL4, RBBP4, APELA, CDC123, LIN7C,
AC022182.2, GLMN, HLA-DPB2, RAB33B, SSB, HSP90AB1, HHLA1, GULP1, DNAJC3, PARPBP, H2AZ1, WTAP, MTND1P19, ZBTB44, MTPAP, NLRP3P1, ZNF587B, CBR4, ZNF281, EEF1E1, ZFX, ABCE1, MIMS1, TIMCC, C13orf42,
VASH2, JKAMP, BCL10, CSNK2A2, UBE2V2, ORC3, EAF1, SEMA3A, DCPH1, SLC7A3, TCEAL8, ADNP, PDHB, CSE1L, DNMT3B, ESCO1, JADE1, YWHAZ, PAN3, RAP2B, PSMD14, SEC22B, MAD2L1, HYCC1, PPP6R3,
UBA6, AQR, ACAT2, KIF20B, PSMA2, CTTN, CCNG1, UBE2N, SRP19, CTD-2311M21.2, UBE2W, WNK3, MMS22L, WDR43, NUP50, PDS5B, MARVELD2, SMAD2, THAP5, HSPD1, GGCT, RBBP5, NUP43, QSER1, SDHD,
MGST1, RAD54B, EIF2S1, BUB3, PPAT, RCHY1, NUP107, RP11-217O12.1, METAP1, DCLRE1C, CCT8, ILF2, PRICKLE1, EML4, GINS1, PAICS, CBX5, TGFBR1, AZIN1, ZNF195, RANBP17, CASP3, BCAS2, ZNF826P, RP11-420K10.1,
TGIF1, CTC-359D24.3, FAM76A, BTF3L4, PRPF40A, DNAJC16, MTHFD2, C17orf75, NUP54, JMJD1C, QTRT2, PMAIP1, ZNF649, RP11-307P22.1, PRPF39, TTC39C, SC5D, SDAD1, SKA1, LIN28B, MTF2, GMNN, RASL11B, PDZD8, GLB1L3,
ING3, ESRP1, TRIM71, DNTTIP2, RAB21, PALS2, CLN8, FAM234B, PGM3, DFFA, ZNF670, EYA3, DHX33, ZNF483, CCDC138, DNAJA1, VRK1, SIKE1, HIGD1A, CPSF3, TXLNA, RPL39L, ZNF280B, SHISA2, TTK
